lymphatic malformation 11
Homo sapiens, GenCC gene-disease validity submissions

Identifier: MONDO:0030316

Genes (1):
- TIE1 (tyrosine kinase with immunoglobulin like and EGF like domains 1): limited (autosomal dominant, Ambry Genetics); limited (unknown, Labcorp Genetics (formerly Invitae)) PMID:7596437 PMID:29555671; strong (autosomal dominant, PanelApp Australia) PMID:24764452 PMID:32947856
